Organism: Homo sapiens
Source: Human Reference Atlas ASCT+B tables
Organ: allen brain
References: Siletti, Kimberly et al. 2022. "Transcriptomic diversity of cell types across the adult human brain." bioRxiv. https://doi.org/10.1101/2022.10.12.511898; https://doi.org/10.1101/2022.10.12.511898

Gene markers (1):
PCP2

Cell type: Misc_314, allen brain
Located in: gray matter of hindbrain
